Organism: Mus musculus
Source: miEAA, miRBase Seed family mature

microRNAs (1):
mmu-miR-217-5p

microRNA set: ACUGCAU
